Organism: Homo sapiens
Source: DisGeNET, all sources
Class: Disease or Syndrome

Score below 0.1, mostly text-mined (52):
NOC2L, ABCG2, ALB, BRAF, GJB2, P2RY4, ABCB1, CSDE1, PARP1, ANXA5, BCL2, CCK, CDK9, COL11A2, CTSB, EGFR, FOLR1, GJA1, GJA5, GNRH1, HMBS, HRES1, IL1B, IL18, KDR,
LCN2, YBX1, OPRM1, PAEP, PDE4B, RHO, ROS1, RPE, SLC2A1, SNAP25, SOAT1, TP53, MIA, DGAT1, CDK5R1, TRPA1, TPPP, TBC1D9, SMUG1, TMED9, CRTAC1, NLN, OPN4, SMIM10L2A, MIR145,
SMIM10L2B, LOC110366354

Disease: Phototoxicity
UMLS: C1527358
